Organism: Homo sapiens
Source: miEAA, NPInter mature

microRNAs (25):
- hsa-miR-181b-5p
- hsa-miR-4307
- hsa-miR-1911-3p
- hsa-miR-1200
- hsa-miR-181a-3p
- hsa-miR-181c-3p
- hsa-miR-1267
- hsa-miR-29c-3p
- hsa-miR-148a-3p
- hsa-miR-29b-2-5p
- hsa-miR-29a-3p
- hsa-miR-181d-5p
- hsa-miR-335-3p
- hsa-miR-195-3p
- hsa-miR-421
- hsa-miR-4262
- hsa-miR-16-2-3p
- hsa-miR-338-3p
- hsa-miR-670-3p
- hsa-miR-628-3p
- hsa-miR-148b-3p
- hsa-miR-505-3p
- hsa-miR-3065-3p
- hsa-miR-4324
- hsa-miR-22-3p

microRNA set: IFNG
